Organism: Homo sapiens
Source: Harmonizome dataset GO Biological Process Annotations 2015
Set type: biological process

Genes (14):
- TUSC2 (tumor suppressor 2, mitochondrial calcium regulator)
- NCF1 (neutrophil cytosolic factor 1)
- TREM1 (triggering receptor expressed on myeloid cells 1)
- CXCL6 (C-X-C motif chemokine ligand 6)
- JAGN1 (jagunal vesicle mediated transporter 1)
- KMT2E (lysine methyltransferase 2E (inactive))
- LYST (lysosomal trafficking regulator)
- PLA2G1B (phospholipase A2 group IB)
- ACE (angiotensin I converting enzyme)
- CXCL5 (C-X-C motif chemokine ligand 5)
- ADAM17 (ADAM metallopeptidase domain 17)
- ELANE (elastase, neutrophil expressed)
- CTSG (cathepsin G)
- IL6 (interleukin 6)

Set: neutrophil mediated immunity
Any process involved in the carrying out of an immune response by a neutrophil. (Gene Ontology, GO_0002446)
Link: http://amigo.geneontology.org/amigo/term/GO:0002446
